Organism: Dictyostelium discoideum
Source: Gene Ontology annotations
Aspect: molecular function
Evidence codes: IBA biological aspect of ancestor; IEA electronic annotation; ISS sequence or structural similarity

Genes annotated directly (1):
- ppme1: enables, IEA; ISS; IBA

GO term: protein methylesterase activity
Catalysis of the reaction: protein amino acid methyl ester + H2O = protein amino acid + methanol.
Identifier: GO:0051723
Synonyms: protein carboxylic ester hydrolase activity
Parent terms: is a carboxylic ester hydrolase activity; is a catalytic activity, acting on a protein
